Gene set: Renal Beta-Intercalated cell - Kidney
Species: Homo sapiens
Database: Enrichr library HuBMAP ASCTplusB augmented 2022
Set type: marker genes of a cell type
Resource: https://hubmapconsortium.github.io/ccf-asct-reporter/

Genes (103):
A1CF, ACOT12, ACSM2A, ACSM2B, AFM, AGXT, AGXT2, ALDH1L1, ALDH8A1, ALDOB, ANKS4B, AP000322.53, AQP2, ASPA, ATP6V0D2, ATP6V1B1, AZGP1P1, BSND, CALB1, CH507-396I9.3, CLCNKA, CLCNKB, CLDN8, CLNK, CUBN,
CYP2B6, CYP4A11, CYP4F3, DAO, DIO1, DMGDH, DMRT2, DNASE1L3, DPYS, ENPP6, ERICH4, F11, FOXI1, G6PC1, GCGR, GGT6, GLYAT, GP2, HAO2, HEPACAM2, HNF4A, HPD, HRG, INSRR, KCNH6,
KCNJ1, KCNJ10, KNG1, MIOX, MUC15, NHERF4, NTRK1, PAH, PCK1, PIK3C2G, PIPOX, PKLR, PLG, PLIN5, PTGER3, RHBG, RHCG, RNF152, RP11-690G19.4, SCNN1G, SLC12A1, SLC12A3, SLC13A1, SLC13A2, SLC13A3,
SLC22A12, SLC22A2, SLC22A6, SLC22A7, SLC22A8, SLC23A1, SLC26A4, SLC34A1, SLC36A2, SLC39A5, SLC47A2, SLC4A1, SLC4A9, SLC5A10, SLC5A12, SLC5A2, SLC60A1, SLC6A19, SLC7A9, TMEM174, TMEM213, TMEM82, TRPM3, TRPM6, UMOD,
UPB1, UPP2, XPNPEP2
